Hypohomocysteinemia
Homo sapiens, Human Phenotype Ontology gene annotations

A decreased concentration of homocysteine in the blood.

Identifier: HP:0020222
Synonyms: Lower blood homocysteine
Parent terms: is a Abnormal circulating homocysteine concentration

Genes with this phenotype in their diseases (1):
- NFE2L2 (NFE2 like bZIP transcription factor 2): immunodeficiency, developmental delay, and hypohomocysteinemia (OMIM:617744, 3/4)
